Gene list: macromolecular complex assembly (GO:0065003)
Species: Saccharomyces cerevisiae
Database: YeastEnrichr library GO Biological Process 2018
Set type: genes annotated to a Gene Ontology biological process

Genes (24):
- AFG3 (AAA family ATPase AFG3)
- ATG34 (Atg34p)
- COX11 (Cox11p)
- EAF1 (Eaf1p)
- MIC12 (Mic12p)
- OST3 (dolichyl-diphosphooligosaccharide--protein glycotransferase OST3)
- OST6 (dolichyl-diphosphooligosaccharide--protein glycotransferase)
- PKP1 (protein kinase PKP1)
- PPM1 (leucine carboxy methyltransferase)
- SAM50 (SAM complex subunit SAM50)
- SCO1 (Cu-binding protein SCO1)
- SGF73 (deubiquitination module subunit SGF73)
- SGT1 (co-chaperone SGT1)
- SKI8 (SKI complex subunit WD repeat protein SKI8)
- SKP1 (SCF ubiquitin ligase subunit SKP1)
- SPT7 (SAGA histone acetyltransferase complex subunit SPT7)
- TCA17 (Tca17p)
- TRS20 (TRAPP subunit TRS20)
- TRS33 (Trs33p)
- TRS65 (Trs65p)
- VMA9 (H(+)-transporting V0 sector ATPase subunit e)
- VOA1 (Voa1p)
- VPH1 (H(+)-transporting V0 sector ATPase subunit a)
- YTA12 (m-AAA protease subunit YTA12)
